# serine-type peptidase activity

Organism: Mus musculus
Source: Gene Ontology annotations
Aspect: molecular function
Evidence codes: IBA biological aspect of ancestor; IDA direct assay; IEA electronic annotation; IMP mutant phenotype; ISA sequence alignment; ISO sequence orthology; ISS sequence or structural similarity

Catalysis of the hydrolysis of peptide bonds in a polypeptide chain by a catalytic mechanism that involves a catalytic triad consisting of a serine nucleophile that is activated by a proton relay involving an acidic residue (e.g. aspartate or glutamate) and a basic residue (usually histidine).

Genes annotated directly (33):
- Tmprss9 (transmembrane protease, serine 9): enables, IDA PMID:16872279; IMP PMID:16872279; IBA
- Acr (acrosin prepropeptide): enables, ISS
- Gzma (granzyme A): enables, IDA PMID:16618603; IDA PMID:35482418
- Tpsg1 (tryptase gamma 1): enables, ISS PMID:10843716
- Prss33 (serine protease 33): enables, IDA PMID:14583634
- Dpp4 (dipeptidylpeptidase 4): enables, IEA; ISO
- Fap (fibroblast activation protein): enables, IEA; ISS; ISO
- Htra1 (HtrA serine peptidase 1): enables, IDA PMID:15206957
- Prss32 (serine protease 32): enables, IDA PMID:14583634
- Hpn (hepsin): enables, ISS; IBA; ISO
- Prss34 (serine protease 34): enables, IDA PMID:14583634
- Tmprss11e (transmembrane protease, serine 11e): enables, IDA PMID:15328353; IBA; ISO PMID:29976755
- Ctsg (cathepsin G): enables, IEA; ISO
- Reln (reelin): enables, IDA PMID:11689558
- Htra2 (HtrA serine peptidase 2): enables, ISO; IEA
- Prss30 (serine protease 30): enables, ISA PMID:10786627
- Prss3 (serine protease 3): enables, IDA PMID:23437119; ISO
- Tmprss4 (transmembrane protease, serine 4): enables, ISS; IBA; IEA; ISO
- Endou (endonuclease, polyU-specific): enables, ISS; ISO
- Gzmb (granzyme B): enables, IDA PMID:16618603; IDA PMID:35482418; ISO
- Ctrb1 (chymotrypsinogen B1): enables, IDA PMID:4461036
- Furin (furin, paired basic amino acid cleaving enzyme): enables, IEA; ISO
- Tmprss11a (transmembrane protease, serine 11a): enables, IBA; ISO PMID:29976755
- Prss28 (serine protease 28): enables, IMP PMID:11425330; IDA PMID:17156484; IMP PMID:17156484
- St14 (suppression of tumorigenicity 14 (colon carcinoma)): enables, IDA (part of proteolysis) PMID:11567025; IBA; ISO; IEA
- Prss29 (serine protease 29): enables, IDA PMID:17156484; IMP PMID:17156484
- Htra3 (HtrA serine peptidase 3): enables, IDA PMID:15206957; IEA; ISO
- Prss21 (serine protease 21): enables, ISO PMID:11231276
- Tmprss11d (transmembrane protease, serine 11d): enables, IBA; ISO; ISO PMID:29976755
- Tmprss7 (transmembrane serine protease 7): enables, IDA PMID:15853774; IBA
- Tmprss11b (transmembrane protease, serine 11B): enables, ISS; IBA; ISO
- Tpp1 (tripeptidyl peptidase I): enables, IEA; ISO; ISS PMID:14609438
- Prss57 (serine protease 57): enables, ISS; IEA; ISO

Genes annotated directly: enables, IEA (22):
Apeh, Dpp10, Dpp6, Dpp8, Dpp9, Elane, Immp1l, Immp2l, Mbtps1, Pcsk1, Pcsk2, Pcsk4, Pcsk5, Pcsk6, Pcsk7, Pcsk9, Prep, Prepl, Prss12, Prtn3, Rbp3, Tpp2

Genes annotated directly: enables, ISO (23):
Cma1, Egfbp2, Gzmk, Gzmm, Klk1, Klk12, Klk1b1, Klk1b11, Klk1b21, Klk1b22, Klk1b24, Klk1b26, Klk1b27, Klk1b3, Klk1b4, Klk1b5, Klk1b9, Prss1l, Prss2, Prss3l, Try10, Try4, Try5

Genes annotated directly: enables, IBA (22):
Cfi, F11, Fam111a, Klkb1, Prss22, Prss27, Prss41, Prss47, Prss50, Prss52, Prss55, Prss8, Tmprss11c, Tmprss11f, Tmprss11g, Tmprss12, Tmprss13, Tmprss15, Tmprss2, Tmprss3, Tmprss5, Tmprss6

Shown not to apply (1):
- Endou : enables, ISS

Further genes annotated to more specific terms (116):
Prss40, Mcpt9, Prss51, Gzmf, Klk1b8, Cfd, Masp1, Prrg3, Ctsh, Plau, Prss59, Cela3a, F3, Gm2663, C1s1, Cfb, Plg, Ctsc, C2, Klk1b16, Klk5, Prss43, Mcpt8, Rhbdl1, Cela1,
Prss42, Klk14, Tpsab1, Cma2, Htra4, Ctsa, C1ra, Sec11c, Ctrl, Mcptl, Prss56, Prss36, Klk15, Plat, Prss54, C1rb, Gzmn, F2, Gzmg, F9, Dpp7, F10, F12, Proz, Parl,
Dag1, Mmp9, Klk4, Mmp2, Ubac2, Gzme, F7, Sec11a, Gzmc, Prss46, Rhbdl3, Hp, Tpsb2, Prrg2, Adam17, Masp2, C1rl, Prss48, Ltf, Proc, Ovch2, Klk8, Rhbdd1, Prss23, Ace,
Rhbdd3, Prss39, Mcpt4, Prrg1, Prss35, Prss38, Tysnd1, C1s2, Rhbdl2, Mcpt2, Habp2, Prss45, Cela2a, Gm61961, Ctrc, Klk7, Prss44, Prss53, Hgfac, Prss16, Klk13, Lonp2, Mcpt1, Gzmd, Lonp1,
Klk10, Cela3b, Klk6, Prrg4, Mmp8, Prss3b, Scpep1, Rhbdd2, Prcp, Klk11, Cpvl, Clpp, Klk9, Prss58, Corin, 1810009J06Rik

Identifier: GO:0008236
Parent terms: is a peptidase activity; is a serine hydrolase activity
Child terms with annotated genes: serine-type endopeptidase activity (201); serine-type exopeptidase activity (12)
